Organism: Homo sapiens
Source: Enrichr library Orphanet Augmented 2021
Set type: genes associated with a disease
Resource: http://www.orphadata.org/

Genes (101):
KLF4 FAM20C HTRA1 MYOF CXCL1 HNMT CCL2 NPC2 RAB32 THBD CAVIN3 CST3 ENG HMOX1 MVP TNS3 LGALS1 IL13RA1 PLAUR LTBR ITGA5 TGFBR2 ITGB5 PXDC1 SRPX2
HFE CAPN2 TGFBI FOSL2 CKAP4 IGFBP4 GNS TNFAIP2 ARHGEF40 PDCD1LG2 NNMT DAB2 PAPSS2 TBC1D2 IFITM3 S100A3 CTSL TIMP2 ABLIM3 SLC16A3 TM4SF1 GSN TGM2 ABCC3 ANXA2
THBS1 ANXA5 CTSB ACTN1 RIN2 NIBAN2 CEBPD MMP14 MYL9 LTBP2 S100A10 NRG1 CD68 SERPINE1 NT5E S100A11 RIN1 PLAU ADAM12 GASK1B MTMR11 FNDC3B COL8A2 TAGLN MMP19
CTSA CD44 ANPEP LGALS3 CDA S100A6 IGFBP7 TNFRSF1A IL1R1 ITPRIPL2 EMP1 RRAS PDGFC TIMP1 PID1 IGFBP3 ITGB1 ARHGEF10L NRP1 FAM114A1 ADM AHNAK LRP1 FAP COPZ2
ANXA1

Gene set: Granular corneal dystrophy type I ORPHA:98962
